Organism: Rattus norvegicus
Source: Gene Ontology annotations
Aspect: biological process
Further genes annotated only to more specific terms: 470
Evidence codes: IBA biological aspect of ancestor; IEA electronic annotation; IEP expression pattern; ISO sequence orthology; ISS sequence or structural similarity; TAS traceable author statement

Genes annotated directly (12):
- Fasn (fatty acid synthase): involved in, TAS PMID:11971939; ISO
- Prkaa1 (protein kinase AMP-activated catalytic subunit alpha 1): involved in, ISS; IEA; ISO
- Agps (alkylglycerone phosphate synthase): acts upstream of or within, ISO | involved in, IEA; IBA
- Acly (ATP citrate lyase): involved in, ISS; ISO
- Srebf1 (sterol regulatory element binding transcription factor 1): involved in, TAS PMID:12036955; ISS; IEA; ISO
- Srebf2 (sterol regulatory element binding transcription factor 2): involved in, TAS PMID:15944339
- Prkaa2 (protein kinase AMP-activated catalytic subunit alpha 2): involved in, ISS; ISO
- Scd (stearoyl-CoA desaturase): involved in, IEP PMID:12896875
- Afap1 (actin filament associated protein 1): acts upstream of or within, ISO
- Lipa (lipase A, lysosomal acid type): acts upstream of or within, ISO
- Olah (oleoyl-ACP hydrolase): involved in, IBA
- Prpf19 (pre-mRNA processing factor 19): acts upstream of or within, ISO

Genes annotated directly: involved in, IEA (13):
Msmo1, Ch25h, Selenoi, Acsl3, Sc5d, Faxdc2, Fdft1, Degs1, Degs1l2, Fads6, Degs2, Degs1l1, Far1

Genes annotated directly: involved in, IEA; ISO (6):
- Gpat4 (glycerol-3-phosphate acyltransferase 4)
- Acsl1 (acyl-CoA synthetase long-chain family member 1)
- Rictor (RPTOR independent companion of MTOR, complex 2)
- Bckdk (branched chain ketoacid dehydrogenase kinase)
- Acss2 (acyl-CoA synthetase short-chain family member 2)
- Acsl4 (acyl-CoA synthetase long-chain family member 4)

Genes annotated directly: involved in, ISO (4):
- Acaca (acetyl-CoA carboxylase alpha)
- Mlxipl (MLX interacting protein-like)
- Jmjd1c (jumonji domain containing 1C)
- Ins2 (insulin 2)

GO term: lipid biosynthetic process
The chemical reactions and pathways resulting in the formation of lipids, compounds soluble in an organic solvent but not, or sparingly, in an aqueous solvent.
Identifier: GO:0008610
Synonyms: lipid anabolism; lipid biosynthesis; lipid formation; lipid synthesis; lipogenesis
Parent terms: is a lipid metabolic process; is a biosynthetic process
Child terms with annotated genes: fatty acid biosynthetic process (118); steroid biosynthetic process (80); isoprenoid biosynthetic process (45); ether lipid biosynthetic process (13); phospholipid biosynthetic process (190); glycolipid biosynthetic process (70); sphingolipid biosynthetic process (84); glycerolipid biosynthetic process (168); neutral lipid biosynthetic process (30); fatty acid derivative biosynthetic process (27)
